Organism: Homo sapiens
Source: Enrichr library PFOCR Pathways 2023
Set type: genes read from a pathway figure of a published paper
Resource: https://pfocr.wikipathways.org/

Genes (9):
- SYK (spleen associated tyrosine kinase)
- CBLB (Cbl proto-oncogene B)
- NOS2 (nitric oxide synthase 2)
- RAF1 (Raf-1 proto-oncogene, serine/threonine kinase)
- BCL10 (BCL10 immune signaling adaptor)
- MALT1 (MALT1 paracaspase)
- PLCG2 (phospholipase C gamma 2)
- TRIM62 (tripartite motif containing 62)
- CARD9 (caspase recruitment domain family member 9)

Set: PMC6784043 F1
Study: PMC6784043
